Organism: Rattus norvegicus
Source: Gene Ontology annotations
Aspect: molecular function
Evidence codes: IBA biological aspect of ancestor; IDA direct assay; ISO sequence orthology

Genes annotated directly (2):
- Slc5a11 (solute carrier family 5 member 11): enables, IDA PMID:17932225; IBA; ISO
- Slc2a13 (solute carrier family 2 member 13): enables, IDA (occurs in hippocampal neuron; occurs in brain) PMID:14749729

Further genes annotated to more specific terms (1):
- Slc5a3 (solute carrier family 5 member 3)

GO term: myo-inositol transmembrane transporter activity
Enables the transfer of myo-inositol from one side of a membrane to the other. Myo-inositol is 1,2,3,4,5/4,6-cyclohexanehexol, a growth factor for animals and microorganisms.
Identifier: GO:0005365
Synonyms: vitamin Bh transporter activity
Parent terms: is a polyol transmembrane transporter activity
Child terms with annotated genes: myo-inositol:proton symporter activity (1); myo-inositol:sodium symporter activity (1)
